Organism: Sus scrofa
Source: Gene Ontology annotations
Aspect: molecular function
Evidence codes: IBA biological aspect of ancestor; IEA electronic annotation; ISS sequence or structural similarity

Genes annotated directly (9):
- PPP4R2: enables, IEA; IBA
- PPP2R2B: enables, IEA; IBA
- PPP2R2C: enables, IEA; IBA
- ARPP19 (cAMP regulated phosphoprotein 19): enables, ISS
- PPP1R10: enables, ISS; IEA
- PPP2R2A: enables, IEA; ISS; IBA
- PPP2CA: enables, ISS
- PPP2R1A: enables, IBA; IEA; ISS
- ENSA (endosulfine alpha): enables, ISS

Genes annotated directly: enables, IBA; IEA (4):
PPP1R15A, PPP1R15B, PPP6R1, PPP6R2

Genes annotated directly: enables, IBA (9):
PPP4R1, F1RJS7, PPP2R3A, WBP11, PPP2R3B, IGBP1, PPP2R1B, PPP4R4, PPP1R11

Genes annotated directly: enables, IEA (15):
- PPP2R5E
- PPP1R14B
- PPP4R3B
- PPP4R3C
- PPP2R5B
- PPP1R3B
- PPP4R3A
- PPP2R5D
- PPP1R14C
- CDCA2 (cell division cycle associated 2)
- PPP2R5A
- PPP1R16B
- CNEP1R1
- PPP1R8
- PPP2R5C

Further genes annotated to more specific terms (41):
A0A5G2QC63, PPP1R14D, LMTK2, PPP1R14A, PPP1R1B, RCAN3, CIP2A, PHACTR2, A0A4X1U576, RCAN1, F1SFT7, PPP1R1A, VCAN, DMPK, IGFBP3, A0A286ZXU0, PPP1R12C, B3GAT3, SLC39A10, VRK3, PPME1, PPP1R26, PHACTR1, TIPRL, PTPA,
PHACTR4, ITPRID1, PPP1R12A, PABIR1, MYOZ1, MGAT5, PPP1R1C, PRR3, PABIR2, GNA12, PTN, PPP1R2, AMBRA1, CRY2, PHACTR3, A0A5G2QHA0

GO term: protein phosphatase regulator activity
Binds to and modulates the activity of a protein phosphatase.
Identifier: GO:0019888
Parent terms: is a phosphatase regulator activity
Child terms with annotated genes: protein phosphatase inhibitor activity (36); calcium-dependent protein serine/threonine phosphatase regulator activity (1); myosin phosphatase regulator activity (4); protein phosphatase activator activity (18)
